Organism: Candida albicans SC5314
Source: Gene Ontology annotations
Aspect: biological process
Evidence codes: IBA biological aspect of ancestor

Genes annotated directly (1):
- CAALFM_C407220CA (cohesin-loading factor complex subunit): involved in, IBA

GO term: establishment of mitotic sister chromatid cohesion
The process in which the sister chromatids of a replicated chromosome become joined along the entire length of the chromosome during S phase during a mitotic cell cycle.
Identifier: GO:0034087
Parent terms: is a establishment of sister chromatid cohesion; is a mitotic cell cycle process; part of mitotic sister chromatid cohesion
